Organism: Mus musculus
Source: Gene Ontology annotations
Aspect: molecular function
Evidence codes: IDA direct assay; IEA electronic annotation; ISO sequence orthology; ISS sequence or structural similarity

Genes annotated directly (2):
- Fen1: enables, IDA PMID:12162748; ISO
- Exo1 (exonuclease 1): enables, ISS; IEA; ISO

Further genes annotated to more specific terms (6):
Dna2, Fan1, Gen1, Mgme1, Mus81, Slx1b

GO term: flap endonuclease activity
Catalysis of the cleavage of a flap structure in DNA, but not other DNA structures; processes the ends of Okazaki fragments in lagging strand DNA synthesis.
Identifier: GO:0048256
Parent terms: is a DNA endonuclease activity; is a hydrolase activity, acting on ester bonds
Child terms with annotated genes: 5'-flap endonuclease activity (7); 3'-flap endonuclease activity (1)
